Compounds and their targets, Probes & Drugs
Organism: Homo sapiens

NNC269100: GBA1 (biochemical pActivity 6.1); SSTR4 (agonist; biochemical pActivity 8.2)
PD217584: GBA1 (biochemical pActivity 6.14)
PD177951: GBA1 (biochemical pActivity 6.25)
ML010: GBA1 (biochemical pActivity 6.48)
ML155: GBA1 (biochemical pActivity 6.48)
WAY-648764: GBA1 (biochemical pActivity 6.75)
CYCLOPHELLITOL: GBA1 (biochemical pActivity 6.82); BGLA (inhibitor; covalent)
PD218254: GBA1 (biochemical pActivity 7.38)
PD218300: GBA1 (biochemical pActivity 7.57)
PD177961: GBA1 (biochemical pActivity 7.72)
NN-4201: GBA1 (biochemical pActivity 8.2)
PD177963: GBA1 (biochemical pActivity 8.66)
β-Glucocerebrosidase modulator 1: GBA1 (cellular pActivity 6.18)
PD195466: GBA1 (covalent)
CONDURITOL B EPOXIDE: GBA1 (covalent; biochemical pActivity 5.02)
N-Octyl-beta-valienamine: GBA1 (inhibitor)
PD193246: GBA1 (inhibitor; covalent)
PD193431: GBA1 (inhibitor; covalent)
PD193596: GBA1 (inhibitor; covalent)
PD193602: GBA1 (inhibitor; covalent)
PD194980: GBA1 (inhibitor; covalent)
PD194982: GBA1 (inhibitor; covalent)
PD195403: GBA1 (inhibitor; covalent)
PD195405: GBA1 (inhibitor; covalent)
PD195407: GBA1 (inhibitor; covalent)
PD194163: GBA1 (inhibitor; covalent); BGL35A (inhibitor; covalent)
PD194267: GBA1 (inhibitor; covalent; biochemical pActivity 4.78)
Sinbaglustat: GBA2 (biochemical pActivity 6.6); UGCG (cellular pActivity 4.82)
PD187027: GBA2 (biochemical pActivity 7.12); GBA1 (biochemical pActivity 5.78)
PD187029: GBA2 (biochemical pActivity 7.7); GBA1 (biochemical pActivity 6.46)
N-Nonyldeoxynojirimycin: GBA2 (cellular pActivity 5.34)
PD174724: GCG (biochemical pActivity 6.57; cellular pActivity 6.57)
Quinolinyl compound 2: GCG (biochemical pActivity 6.65)
"PF-06412154 HYDROCHLORIDE ": GCG (biochemical pActivity 6.76)
PF-06372222: GCG (biochemical pActivity 6.96)
PMID25828189-Compound-21: GCG (biochemical pActivity 7.35)
glucagon-(1-21): GCGR (agonist; biochemical pActivity 6.0)
Cotadutide: GCGR (agonist; cellular pActivity 9.77; drug target); GLP1R (cellular pActivity 10.12); GCG (agonist)
NNC-0640: GCGR (allosteric modulator; biochemical pActivity 7.16)
NNC 92-1687: GCGR (antagonist; biochemical pActivity 5.0; cellular pActivity 4.7); ALPG (biochemical pActivity 5.32); ALPL (biochemical pActivity 5.26)
